Organism: Mus musculus
Source: miEAA, miRWalk GO mature

microRNAs (2):
- mmu-miR-203-3p
- mmu-miR-92a-3p

microRNA set: GO0001302 replicative cell aging
